mantle zone of JcPV
Mus musculus, Enrichr library Allen Brain Atlas

Set type: genes expressed above or below the brain average in a brain structure
Resource: http://www.brain-map.org/

Up-regulated or higher (301):
Ikzf4, Cygb, Sdsl, Abca2, Cstf2, Lrrc24, Prdx6, Foxj1, Usp42, Adgrv1, FAM127C, Mettl15, ZNF606, Tmem45b, Aldoc, ZNF726, Irx2, B3gat3, Cd83, Hjurp, Agtrap, Heatr5a, Nsun4, Osbpl9, Plekhb2,
Mkrn1, C20ORF96, Cldnd2, Unc5b, Igbp1, Ddx4, Bcl10, Ugdh, C1ql2, Vwa5b2, Aldh1l1, Slfnl1, Tafa5, Adam17, H2bc7, Kbtbd3, Fez2, Vamp1, Rfx6, Scn1a, Pld5, Cubn, Syt2, Rdx, Aldh5a1,
Batf3, Pigl, H2ac15, Hilpda, Cxcl5, Grin3a, Pink1, Th, Atp2c1, Rfx7, Ccbe1, Sp1, Mastl, Atp5mc3, ZNF23, Ptpn11, Hgsnat, Ndufs1, Nacc2, Pnpla6, Tubgcp3, Cdh24, Adra2b, Rnaseh2b, Kntc1,
Ndufb5, Ccdc78, Fxyd3, Kirrel1, ZNF175, OR1I1, Fzd1, Clgn, Abcg8, Zswim5, Ffar3, Mrfap1, Col15a1, Gjc3, Chrm2, Col11a1, Vamp5, Map4k2, Slc46a3, Sema3f, Ndufs8, Fn3k, Gpr20, Trim8, Dnai3,
Tbc1d22a, Il4i1, H2aj, Pdcd1lg2, Ang, Ankrd34b, Glra3, Hdac11, Atp8b3, Tbkbp1, Ush2a, Ltbp3, Rgs6, Scn3a, Zfp521, Rxrg, Agxt2, Epha8, Dnajc27, Npas1, Opalin, Enkur, Plekhh1, Adss1, Nova1,
Ece2, Ppie, Dync2h1, Ddx31, Pvalb, Bcl7a, Htr2c, Ribc1, ZNF358, Ttn, Mpl, Pax6, Crebzf, Slitrk6, Odad2, Cdc7, Tspan2, Nudt13, Lrrc3b, Galnt4, Trpm1, Ctps1, Dcp2, Tnc, Epha1,
Gtsf1, Btn2a2, Stag3, C17ORF98, Chordc1, Nr1d2, Cfap100, Auh, Iscu, Tcf7l2, Or52b4, Cdhr4, Slc8a3, Hes3, Rln1, Camsap3, Naglu, TMEM110-MUSTN1, Nell1, Pik3r6, Pabir2, Ube2j1, Ppm1n, Slco4c1, Gprc5c,
Cdh7, Pax3, Nkrf, Hcrtr2, F2rl2, Snapin, Adamts16, Bri3bp, Mtmr2, Kif27, Pi15, Zbbx, Lrr1, Rassf1, Dnaaf19, Col16a1, Nrip2, Osbpl1a, Ephb1, Tmprss3, Btbd16, Or2ag1, Csrp1, Minpp1, Septin4,
Efcab7, Smarcd2, Ntng1, Rbm39, Supv3l1, C9ORF9, Slc39a14, Limk1, Il33, Ankrd44, Kcnab3, Kif18b, Spink1, Foxh1, Gstcd, Ttpa, Prr18, Specc1, Il10, Gad2, Endod1, Kcna2, Wscd1, Abcc8, Nefh,
Fam81b, Vwa3a, Rbpms2, Asl, Pitx2, Grin2d, Gnrhr, TAS2R10, Chrna4, Irf6, Pcgf5, Cacna2d2, Apoc4, Bpnt2, Esrrb, Llgl1, Prc1, Elavl2, Rcan2, Snapc2, Caprin2, Tmem239, Vamp4, KIAA0930, Actl7b,
Hsd17b6, Eml2, Panx2, Dsg4, Micos10, Fbxo9, Poc1b, Taar5, C16ORF74, Slc25a25, C1ORF189, Psd4, Bend6, Crebl2, Hcn2, Pygm, Aspa, Rwdd3, Rd3, Spin4, Ntaq1, Mobp, Paqr5, Slc25a18, Or4k5,
Slc17a6, Cachd1, Ugt2a2, Lefty2, KRTAP13-2, Pnkd, Slc6a11, B3galt5, Lgi3, Lbh, Tnfsf13, Lrrcc1, Cdc37l1, Otop3, Sertad3, Dgkq, Tmigd1, Glp1r, Amtn, Tm4sf1, St3gal6, Tm4sf20, Cavin4, Or2b11, Galnt6,
Insc

Down-regulated or lower (300):
Sdcbp2, H2az2, Guca1a, Laptm4b, ZNF446, Abhd5, Myo1e, Creb3l3, Pcdh8, Slc26a4, Zfand5, Fam76b, Txn1, Nphp4, Mucl3, Hoxc5, Mob1b, Hgfac, Xylb, OR5J2, Dmc1, Zfp770, Tm7sf2, Slc41a3, Gdf9,
Cisd3, Il16, Myh3, Cntd1, Krt84, Ddah2, Unc119b, Lrrc58, Susd3, Pla2g10, Ccdc38, Bhmt, Fgd2, Mov10l1, ZNF764, Zdhhc19, Stx19, Otub2, Ccdc154, Il1rl2, ADH1C, Thumpd1, Pou2f1, P4ha2, B3gnt7,
Rftn2, Tspan31, Nek7, Dnase2a, Poli, Esr2, Egfl6, Spag16, Stk26, Twsg1, S1pr4, C8ORF37, Hivep3, Foxr1, Gpn2, Bloc1s3, Ankk1, Plbd1, Capza3, Dpp3, Ppat, Casq1, Nme3, Eps8l3, S100a9,
Apoc2, Arl15, Spry1, MS4A6A, Hmgcl, Jmjd8, Tmem237, Yap1, Zswim3, Bcorl1, Rasd2, Fxyd1, Otol1, Wfdc9, Mthfd1l, Matcap1, Il2rg, Dhx40, Rnf139, Stx2, Il17f, Dscam, Pla2g2c, Rassf7, Slc18a1,
Hoxa4, Hoxa7, Cyb5rl, Actn4, Pyroxd2, Ttr, Plscr4, Cd28, Slc17a3, Nipsnap3a, Zbtb12, Cpsf4l, Atf1, Kng1, Zfp474, Creb1, Fndc3b, Ankrd2, Bcl7c, Prlhr, Ccdc83, Zfp608, Crtc2, Gpr174, Rnf20,
Lat2, Htr3b, Xirp1, Dppa2, Etv5, Cep350, Cinp, Kctd6, Acadm, Ttll8, Btg3, Zfp518a, C1ORF85, Tpm3, Oas3, Glb1l3, Prelp, Tdg, Cyp26b1, C1ORF35, Frg1, Sema3a, Vma22, Pibf1, Ror1,
Yipf7, Mybpc2, Fgf6, Timd4, Lrp10, Auts2, Cripto, Prss22, Myoz1, Mfap5, Ajap1, Ugt2b5, Prkab1, Birc5, Gucy2c, Rgn, Stat5b, Alpk2, HIST1H2BI, Tbl1x, Tnip3, Rnf7, St6galnac6, Spata13, Cpxcr1,
Nab2, Dlx4, Il7, Snta1, Tbx4, Stra6, Seh1l, Abhd2, Nuf2, Parp14, Pgd, Qpct, Hesx1, Pcdhac1, Zbtb22, Adamts15, Pias3, Scamp4, Nlrx1, Alpk1, Lvrn, C19ORF25, Aqr, Lhfpl1, Cldn10,
Adh7, Manbal, Fdxr, Kif12, Ahsg, Dmp1, Pals2, Gpr87, Zbp1, Zdhhc18, Serpinb2, Lars2, Htr3a, Uhrf2, Csf3, Tmem9b, Fgf8, Mmp11, Lclat1, TAS2R4, Rspo2, Rtl3, Fdxacb1, Tlr8, Pcdhga3,
Rnf40, Ccn4, C5ORF45, Stat4, Kmo, Atf3, Rem2, Tmco4, Foxo1, Niban1, Ccl2, Igfbp1, Ppm1d, Ccdc80, B3gat2, Lama3, Ctsz, Or5i1, Krt31, Fuz, Cep152, Ano9, Wdr86, Rfc3, Btla,
CST9L, Larp1, Zdhhc13, Tmem88, F2, Bcl9l, Twist2, Nsmce1, Ppfia2, C8ORF4, Mrgpre, Gpr45, Slc35d1, Slamf7, Oas2, Insrr, Acer1, Guf1, Cntf, Fosl2, Zfp672, C8ORF74, Faim, Nuak1, Cebpe,
Daxx, Sh3bgrl, Oit3, Tor1a, Sh2d1a, Yod1, Tmem117, Matn1, Pdzk1ip1, Cdh26, Ctdspl, SULT1C3, Atad2, Trim27, Astl, Tap1, C1ORF74, Fabp6, Cpne2, Hbp1, Slc68a1, Mcrs1, Crhr2, Kbtbd12, Gmds
